# negative regulation of multicellular organismal process

Organism: Canis lupus familiaris
Source: Gene Ontology annotations
Aspect: biological process
Further genes annotated only to more specific terms: 482
Evidence codes: IEA electronic annotation

Any process that stops, prevents, or reduces the frequency, rate or extent of an organismal process, the processes pertinent to the function of an organism above the cellular level; includes the integrated processes of tissues and organs.

Genes annotated directly: involved in, IEA (15):
- ARG2 (arginase 2)
- BMP4 (bone morphogenetic protein 4)
- CARTPT (CART prepropeptide)
- CIDEA (cell death inducing DFFA like effector a)
- IFNB1 (interferon beta 1)
- INHA (inhibin subunit alpha)
- KAT8 (lysine acetyltransferase 8)
- KNG1 (kininogen 1)
- LTF (lactotransferrin)
- NOTCH2 (notch receptor 2)
- NOTCH3 (notch receptor 3)
- OVOL2 (ovo like zinc finger 2)
- OVOL3 (ovo like zinc finger 3)
- PTEN (phosphatase and tensin homolog)
- ZFPM1 (zinc finger protein, FOG family member 1)

Identifier: GO:0051241
Synonyms: down regulation of multicellular organismal process; down-regulation of multicellular organismal process; downregulation of multicellular organismal process
Parent terms: is a negative regulation of biological process; is a regulation of multicellular organismal process
Regulates: negatively regulates multicellular organismal process
Child terms with annotated genes: negative regulation of cytokine production (132); negative regulation of Wnt signaling pathway involved in heart development (1); negative regulation of epithelial cell migration (5); negative regulation of epithelial to mesenchymal transition (22); negative regulation of very-low-density lipoprotein particle remodeling (4); negative regulation of lipoprotein particle clearance (6); negative regulation of muscle hypertrophy (11); negative regulation of muscle adaptation (3); negative regulation of ossification (23); negative regulation of nervous system process (6); negative regulation of gonadotropin secretion (3); negative regulation of mammary gland epithelial cell proliferation (1); negative regulation of tissue remodeling (11); negative regulation of plasma lipoprotein oxidation (2); negative regulation of multicellular organism growth (1); negative regulation of hair cycle (1); negative regulation of keratinocyte differentiation (3); negative regulation of vasoconstriction (6); negative regulation of muscle contraction (8); negative regulation of embryonic development (1); negative regulation of photoreceptor cell differentiation (2); negative regulation of organ growth (8); negative regulation of behavior (5); negative regulation of muscle organ development (3); negative regulation of coagulation (31); negative regulation of cell activation (95); negative regulation of corticotropin secretion (1); negative regulation of hair follicle development (1); negative regulation of nervous system development (40); negative regulation of respiratory burst involved in inflammatory response (1); negative regulation of digestive system process (9); negative regulation of cartilage development (9); negative regulation of branching involved in lung morphogenesis (1); negative regulation of adiponectin secretion (1); negative regulation of mesenchymal cell proliferation involved in ureter development (1); negative regulation of kidney development (2); negative regulation of branching involved in ureteric bud morphogenesis (1); negative regulation of cold-induced thermogenesis (27); negative regulation of amyloid-beta clearance (2); negative regulation of relaxation of muscle (4); negative regulation of trophoblast cell migration (4); negative regulation of vasculature development (53); negative regulation of lens fiber cell differentiation (3); negative regulation of bone development (1); negative regulation of renal phosphate excretion (1); negative regulation of blood circulation (6); negative regulation of hemopoiesis (50); negative regulation of adipose tissue development (4); negative regulation of cardiocyte differentiation (5); negative regulation of gonad development (1); negative regulation of determination of dorsal identity (2); negative regulation of mesenchymal cell proliferation involved in lung development (1); negative regulation of steroid hormone secretion (3)
